Organism: Rattus norvegicus
Source: Gene Ontology annotations
Aspect: biological process
Further genes annotated only to more specific terms: 653
Evidence codes: IBA biological aspect of ancestor; IDA direct assay; IEA electronic annotation; IEP expression pattern; ISO sequence orthology; ISS sequence or structural similarity

Genes annotated directly (171):
- Foxo4: involved in, IEP PMID:12424797
- Mbd2: involved in, IEP PMID:16702315
- Alas1: involved in, IEP PMID:17537461
- Ghrl (ghrelin and obestatin prepropeptide): involved in, IEP PMID:26512025
- Sult2a1: involved in, IEP PMID:2464518
- Insr: involved in, IDA PMID:15520221; IEP PMID:19088253; IEP PMID:26300412
- Ace: involved in, IEP PMID:18389998
- Gstp1: involved in, IEP PMID:16317157
- Ntrk1: involved in, IDA PMID:17582385
- Egr1: involved in, IEP PMID:21430247
- LOC134485234: involved in, IEP PMID:22360448
- Hmgcr: involved in, IEP PMID:23117815; IEP PMID:25263431
- Abca1: involved in, IEP PMID:25612518
- Ptpn1: involved in, IEP PMID:21788123
- Fubp1: involved in, IEP PMID:25943649
- Tph2: involved in, IEP PMID:18986658
- Cbs: involved in, IEP PMID:19352060
- Rarres2: involved in, IEP PMID:23328001
- Src: involved in, IEP PMID:20357031
- Meak7: involved in, ISO
- Cyp2c6v1l1: involved in, IEP PMID:22360448
- Star: involved in, IEP PMID:19190255
- Slc4a1: involved in, IEP PMID:21903759
- Il1rl1: involved in, IEP PMID:24265755
- Akt1: involved in, IDA PMID:19574345
- Nppb (natriuretic peptide B): involved in, ISO
- Acacb: involved in, IEP PMID:25943649; IEA; ISO
- Serpina7: involved in, IEP PMID:1471456
- Gpt: involved in, IEP PMID:25943649
- Arv1 (ARV1 fatty acid homeostasis modulator): acts upstream of or within, ISO
- Ucp1: involved in, ISS; IEA; ISO
- Wnt11: involved in, IEP PMID:18639218
- Mtor: involved in, ISS; ISO
- Sod2: involved in, IDA PMID:12067840
- Itgb1: involved in, IEP PMID:20200130
- Cpt1a: involved in, IEP PMID:30851372; IEP PMID:30868489; IEP PMID:31639005; IEP PMID:31901136; 2 more
- Sctr: involved in, ISS; ISO
- Nrg1: involved in, IEP PMID:25820551
- Cyba: involved in, IEP PMID:15649487
- Sord: involved in, IEP PMID:16740392
- Th: involved in, IEP PMID:21364997
- Slit2: involved in, IEP PMID:16497807
- G6pc1: involved in, IEP PMID:25943649
- Krt18: involved in, IEP PMID:24071521; IEP PMID:30149902
- Sirt1: involved in, IEP PMID:15205477
- Sirt5 (sirtuin 5): involved in, IEP PMID:21826711
- Abcg5: involved in, IEP PMID:23117815; IEP PMID:25263431; IEP PMID:25612518
- Ehmt2 (euchromatic histone lysine methyltransferase 2): involved in, IEP PMID:19001366
- Fgf21: involved in, IEP PMID:25133427
- Adipor2: involved in, IEP PMID:17006986; IEP PMID:20965162; IEP PMID:23797890; IEP PMID:23838384; 3 more
- Pck1: involved in, IEP PMID:23307605; IEP PMID:25943649
- Abcb1a: involved in, IEP PMID:22785356
- Zeb1: involved in, IEP PMID:19366873
- Cyp2c6: involved in, IEP PMID:22360448
- Il6: involved in, IEP PMID:19374947
- Mmp7: involved in, IEP PMID:17670906
- Parl: involved in, IEP PMID:25336449
- Nos3: involved in, IEP PMID:29055722; IEA
- Slc34a3: involved in, IEP PMID:12851820
- Dnmt1: involved in, IEP PMID:24270982
- Alad (aminolevulinate dehydratase): involved in, IEP PMID:8000239
- Nr1h3: involved in, IEP PMID:25263431; IEP PMID:25612518
- Sod1: involved in, IDA PMID:12067840; IEP PMID:21562236
- Hdac3: involved in, IEP PMID:21763752
- Mbd1: involved in, IEP PMID:16702315
- Map1lc3a: involved in, IEP PMID:17665967
- Nr1h4: involved in, IEP PMID:23117815; IEP PMID:25263431; IEP PMID:25612518; IEP PMID:30257410
- Gss: involved in, IEP PMID:19212806
- Gsta1: involved in, IEP PMID:19191009
- Stat5a (signal transducer and activator of transcription 5A): involved in, IEP PMID:16946407
- Foxa3: involved in, IEP PMID:11018767
- Hmbs: involved in, IEP PMID:8000239
- Slc10a1: involved in, IEP PMID:25612518
- Dnmt3a: involved in, IEP PMID:16702315
- Gpam: involved in, IEP PMID:18493788
- Prox1 (prospero homeobox 1): involved in, IEP PMID:15827236
- Col1a1: involved in, IEP PMID:20397200
- Sirt6: involved in, IEP PMID:22321393
- Mef2c: involved in, IEP PMID:20676734
- Sct: involved in, ISS; IEA; ISO
- Mfn2: involved in, IEP PMID:25336449
- Nr1h2: involved in, IEP PMID:25612518
- Esr2: involved in, IEP PMID:18596125
- Mfn1: involved in, IEP PMID:25336449
- Fto: involved in, IEP PMID:28179100
- Cideb (cell death-inducing DFFA-like effector b): involved in, IEP PMID:25263431
- Cyp17a1: involved in, IEP PMID:17936465; IEP PMID:19389810
- Pax2: involved in, IEP PMID:18639218
- Bdnf: involved in, IEP PMID:20655333
- F7: involved in, IDA PMID:11880553
- Atg9a: involved in, IEP PMID:17665967
- Ccl5: involved in, IEP PMID:19194968
- Tk1: involved in, IEP PMID:6701043
- Fis1: involved in, IEP PMID:25336449
- Fas: involved in, IEP PMID:19616844
- Reg1a: involved in, IEP PMID:1985964
- Gc: involved in, IEP PMID:12144717; IBA
- Map1b: involved in, IEP PMID:9370057
- Gip: involved in, IEP PMID:19056762
- Kat2a: involved in, IEP PMID:21697636
- Akt2: involved in, IEP PMID:18094069
- Adam17: involved in, IEP PMID:25820551
- Tsc1: involved in, IEP PMID:31787541
- Otc: involved in, IEP PMID:9628242
- Lep: involved in, IEP PMID:21060836; IEP PMID:25943649
- Capn10: involved in, IDA PMID:19144693
- Il15ra: involved in, IEP PMID:19396981
- Atf4: involved in, IEA; ISO
- Cd44: involved in, IEP PMID:31966914
- Mlxipl: involved in, IEP PMID:25943649
- Chsy1: involved in, IEP PMID:14975935
- Fgfr1: involved in, IEP PMID:21430024
- Hnf4a: involved in, IEP PMID:17640976
- Fbp1: involved in, IEP PMID:23307605
- Cd40: involved in, IEP PMID:21840190
- Rps6kb1: involved in, ISO
- Cst3: involved in, IEP PMID:18723004
- Ctsd: involved in, IEP PMID:17665967
- Hsd3b1: involved in, IEP PMID:19130109
- Crp: involved in, IEP PMID:25612518
- Srd5a2: involved in, IEP PMID:16425201
- Gria1 (glutamate ionotropic receptor AMPA type subunit 1): involved in, IDA PMID:21425350
- Timp3: involved in, IEP PMID:25820551
- Nes: involved in, IEP PMID:17065391
- Pcsk1: involved in, IEP PMID:17584972
- Kdm4a: involved in, IEP PMID:21372147
- Cyp8b1: involved in, IEP PMID:25263431
- Abcg8: involved in, IEP PMID:23117815; IEP PMID:25263431
- Lcn2: involved in, IEP PMID:19221211
- Igf2: involved in, IEP PMID:17626604
- H6pd: involved in, IEP PMID:25943649
- Asns: involved in, IEP PMID:6104809
- Ppargc1a: involved in, IEP PMID:22773756
- Pth: involved in, IEP PMID:22677883
- Serpine1: involved in, IEP PMID:26879937
- Reg3b: involved in, IEP PMID:7481529
- Igfals: involved in, IEP PMID:10444419
- Pdia3: involved in, IEP PMID:16375900
- Becn1 (beclin 1): involved in, IEP PMID:17665967
- Szt2: involved in, IBA; IEA; ISO
- Foxo3: involved in, IEP PMID:12683947
- Opa1: involved in, IEP PMID:25336449
- Mir222: involved in, IEP PMID:30698333
- Sds: involved in, IEP PMID:16733043
- Acaca: involved in, IEP PMID:25943649
- Hsd17b3: involved in, IEP PMID:17936465; IEP PMID:19130109
- Hsd11b1: involved in, IEP PMID:16941667
- Spink1: involved in, IEP PMID:2065678
- Akp3: involved in, IEP PMID:9021713
- Mbd3: involved in, IEP PMID:16702315
- Thra: involved in, IEP PMID:19794517
- H19: involved in, IEP PMID:16885535
- Erbb4: involved in, IEP PMID:25820551
- Tnf: involved in, IEP PMID:17904344
- Pdx1: involved in, IEP PMID:17882398
- Igf1 (insulin-like growth factor 1): involved in, IEP PMID:17626604
- Ambra1: involved in, IEP PMID:23894530
- Nos1: involved in, IEP PMID:20079408; IEA
- Mettl14: involved in, IEP PMID:28179100
- Acot2: involved in, IEP PMID:15292030
- Bglap: involved in, IEP PMID:19668107
- Lipc: involved in, IEP PMID:19165521
- Cacna1c: involved in, IEP PMID:20873977
- Fasn: involved in, IEP PMID:25943649; IEA
- Adipoq (adiponectin, C1Q and collagen domain containing): involved in, IEP PMID:19423320; IEP PMID:25943649
- Il15: involved in, IEP PMID:19396981
- Atg7: involved in, IEP PMID:17665967; IEA
- Igf1r: involved in, IEP PMID:21266509
- Suv39h1: involved in, IEP PMID:19001366
- Pon1: involved in, IEP PMID:21562236
- Psph: involved in, IEP PMID:3004357

Genes annotated directly: involved in, IBA (23):
Afm, Afp, Alb, Albfm1, Gh1, Prl, Prl2a1, Prl2b1, Prl3b1, Prl3c1, Prl3d1l1, Prl3d4, Prl4a1, Prl5a1, Prl6a1, Prl7a3, Prl7b1, Prl7c1, Prl7d1, Prl8a4, Prl8a5, Prl8a7, Prl8a9

Genes annotated directly: involved in, IEA (5):
- Acadm (acyl-CoA dehydrogenase medium chain)
- Asl (argininosuccinate lyase)
- Nos2 (nitric oxide synthase 2)
- Plec (plectin)
- Pparg (peroxisome proliferator-activated receptor gamma)

GO term: response to nutrient levels
Any process that results in a change in state or activity of a cell or an organism (in terms of movement, secretion, enzyme production, gene expression, etc.) as a result of a stimulus reflecting the presence, absence, or concentration of nutrients.
Identifier: GO:0031667
Parent terms: is a response to stimulus
Child terms with annotated genes: response to dietary excess (49); response to nutrient (351); carbohydrate utilization (3); nitrogen utilization (1); cellular response to nutrient levels (317); response to food (53); regulation of appetite (34); response to starvation (292); response to caloric restriction (22); response to oxygen-glucose deprivation (15)
